Organism: Homo sapiens
Source: Harmonizome dataset DisGeNET Gene-Disease Associations
Set type: disease
Association: gene-disease associations curated from genetic association studies
Measurement: genetic association by data aggregation from genome-wide association and other genetic association studies

Genes (12):
- EPAS1 (endothelial PAS domain protein 1)
- DSG3 (desmoglein 3)
- HSPA4 (heat shock protein family A (Hsp70) member 4)
- MT-CO2 (mitochondrially encoded cytochrome c oxidase II)
- PTGS2 (prostaglandin-endoperoxide synthase 2)
- ANGPTL4 (angiopoietin like 4)
- PPARA (peroxisome proliferator activated receptor alpha)
- PRKG1 (protein kinase cGMP-dependent 1)
- SETD2 (SET domain containing 2, histone lysine methyltransferase)
- HIF1A (hypoxia inducible factor 1 subunit alpha)
- EGLN1 (egl-9 family hypoxia inducible factor 1)
- PTPN1 (protein tyrosine phosphatase non-receptor type 1)

Gene list: Altitude Hypoxia
Link: https://www.disgenet.org/browser/0/1/0/C4045968
